Gene set: testis hypoplasia
Species: Mus musculus (genes given as human orthologs)
Database: Harmonizome dataset MPO Gene-Phenotype Associations
Link: http://www.informatics.jax.org/searches/Phat.cgi?id=MP:0001940
Set type: phenotype
Association: gene-phenotype associations from phenotyping studies of knockout mice
Measurement: association by various assays depending on phenotype

Genes (19):
- CTCFL (CCCTC-binding factor like)
- DMRTC2 (DMRT like family C2)
- EBF2 (EBF transcription factor 2)
- FGF9 (fibroblast growth factor 9)
- HFM1 (helicase for meiosis 1)
- KIT (KIT proto-oncogene, receptor tyrosine kinase)
- LHCGR (luteinizing hormone/choriogonadotropin receptor)
- LRAT (lecithin retinol acyltransferase)
- NCOA1 (nuclear receptor coactivator 1)
- NEK1 (NIMA related kinase 1)
- OCA2 (OCA2 melanosomal transmembrane protein)
- PSMC3IP (PSMC3 interacting protein)
- PUM1 (pumilio RNA binding family member 1)
- SH2B1 (SH2B adaptor protein 1)
- SLC4A2 (solute carrier family 4 member 2)
- TGFB2 (transforming growth factor beta 2)
- TP53 (tumor protein p53)
- UTP14C (UTP14C small subunit processome component)
- WWOX (WW domain containing oxidoreductase)
